Organism: Arabidopsis thaliana
Source: Gene Ontology annotations
Aspect: biological process
Evidence codes: IBA biological aspect of ancestor; IEA electronic annotation

Genes annotated directly: involved in, IEA; IBA (4):
SAM1, SAM-2, MTO3, MAT3

GO term: S-adenosylmethionine biosynthetic process
The chemical reactions and pathways resulting in the formation of S-adenosylmethionine, S-(5'-adenosyl)-L-methionine, an important intermediate in one-carbon metabolism.
Identifier: GO:0006556
Synonyms: S-adenosyl methionine biosynthesis; S-adenosyl methionine biosynthetic process; S-adenosylmethionine anabolism; S-adenosylmethionine biosynthesis; S-adenosylmethionine formation; S-adenosylmethionine synthesis
Parent terms: is a sulfur compound biosynthetic process; is a S-adenosylmethionine metabolic process
